Organism: Homo sapiens
Source: miEAA, miRPathDB GO Molecular function mature

microRNAs (4):
- hsa-miR-222-3p
- hsa-miR-126-5p
- hsa-miR-34a-5p
- hsa-miR-6801-5p

microRNA set: RNA polymerase I core binding
